Organism: Rattus norvegicus
Source: Reactome, Enrichment Map gene sets
Note: members projected from human orthologs

Genes (6):
Acp5, Enpp1, Flad1, Rfk-ps3, Slc52a2, Slc52a3

Pathway: Vitamin B2 (riboflavin) metabolism
Identifier: 10184991
